Organism: Homo sapiens
Source: miEAA, NPInter mature

microRNAs (33):
- hsa-miR-1206
- hsa-miR-1236-3p
- hsa-miR-1290
- hsa-miR-1305
- hsa-miR-144-3p
- hsa-miR-155-3p
- hsa-miR-194-5p
- hsa-miR-216b-5p
- hsa-miR-22-3p
- hsa-miR-29a-3p
- hsa-miR-302b-3p
- hsa-miR-302d-3p
- hsa-miR-3130-3p
- hsa-miR-3160-3p
- hsa-miR-3182
- hsa-miR-324-3p
- hsa-miR-335-3p
- hsa-miR-33a-3p
- hsa-miR-342-3p
- hsa-miR-4302
- hsa-miR-493-3p
- hsa-miR-500a-3p
- hsa-miR-501-3p
- hsa-miR-502-3p
- hsa-miR-544a
- hsa-miR-548c-3p
- hsa-miR-574-3p
- hsa-miR-586
- hsa-miR-590-3p
- hsa-miR-618
- hsa-miR-665
- hsa-miR-711
- hsa-miR-877-3p

microRNA set: PHF17
